Organism: Homo sapiens
Source: Harmonizome dataset PFOCR Pathway Figure Associations 2024
Set type: pathway
Association: protein-pathway associations extracted from figures in published literature
Measurement: association by literature curation

Genes (8):
- FOXO1 (forkhead box O1)
- IRS1 (insulin receptor substrate 1)
- JAK2 (Janus kinase 2)
- NPY (neuropeptide Y)
- PDK1 (pyruvate dehydrogenase kinase 1)
- POMC (proopiomelanocortin)
- SOCS3 (suppressor of cytokine signaling 3)
- STAT3 (signal transducer and activator of transcription 3)

Gene list: PMC11087724__F2
Leptin and insulin signaling pathways in the hypothalamus of chickens regulating neuropeptide genes (created with BioRender (Pathway Figure Optical Character Recognition, )
Study: PMC11087724
Link: https://pfocr.wikipathways.org/figures/PMC11087724__F2.html
